Gene set: HP_ABNORMAL_BRONCHUS_MORPHOLOGY
Species: Homo sapiens
Database: MSigDB 2026.2.Hs, Human Phenotype Ontology
Description: Abnormal bronchus morphology. Any structural anomaly of the bronchi, i.e., of the airways leading from the trachea to the lungs. []
Exact source: HP:0025426

Members (234):
ABCA3, AGR2, ALDH18A1, ARHGEF1, ARL2BP, ARSL, ATM, ATP11A, B2M, BACH2, BLM, BLNK, BRWD1, BTK, BTNL2, C1QB, CARD10, CARD11, CARMIL2, CCDC39, CCDC40, CCNO, CD19, CD79A, CD79B,
CD8A, CEACAM3, CEACAM6, CFAP221, CFAP298, CFAP300, CFAP54, CFAP74, CFTR, CIROZ, CLCA4, CLXN, CR2, CTLA4, CXCR4, DAW1, DCLRE1C, DCTN4, DDRGK1, DIAPH1, DNAAF1, DNAAF11, DNAAF19, DNAAF2, DNAAF3,
DNAAF4, DNAAF5, DNAAF6, DNAH1, DNAH11, DNAH5, DNAH7, DNAH9, DNAI1, DNAI2, DNAJB13, DNAL1, DNMT3B, DOCK11, DOCK8, DPP9, DRC1, DRC2, DRC4, DSP, EDNRA, EHMT1, ELN, EMILIN1, ERF,
FAM13A, FBLN5, FCGR2A, FGFR1, FGFR2, FLNA, FLNB, FLT3LG, FNIP1, FOXJ1, FOXN1, GAS2L2, GCLC, GMNN, GNPTAB, GSTM3, HFE, HLA-DRB1, HMOX1, HRAS, HYDIN, ICOS, ICOSLG, IDS, IFT56,
IGHG2, IGHM, IGKC, IGLL1, IKBKG, IKZF2, IL10RB, IL17RA, IL21R, IL2RG, IL6ST, IRF4, IRF8, IRF9, ITPR3, JKAMP, KAT6A, KCNN4, KRT14, KRT5, LAT, LRBA, LRRC56, LRRC8A, LTBP4,
MAGT1, MALT1, MCIDAS, MGP, MIF, MPEG1, MUC5B, MYH11, MYRF, NBN, NCKAP1L, NDUFA6, NEK10, NFKB1, NFKB2, NHEJ1, NME5, NME8, ODAD1, ODAD2, ODAD3, ODAD4, OFD1, ORC4, ORC6,
PAK2, PARN, PGM3, PI4KA, PIK3CD, PIK3R1, PLD4, POLA1, POLD1, POLD3, POLE, POLR1A, POR, PTCRA, RAC1, RAC2, RASGRP1, RFX5, RFX7, RIN2, RIPK1, RNU4-2, RNU6ATAC, RPGR, RSPH1,
RSPH3, RSPH4A, RSPH9, RTEL1, SASH3, SCNN1A, SCNN1B, SCNN1G, SCUBE3, SEC61A1, SERPINA1, SFTPA1, SFTPA2, SFTPC, SGSM3, SLC11A1, SLC26A2, SLC26A9, SLC29A3, SLC34A2, SLC41A1, SLC6A14, SLC9A3, SLF2, SMARCA2,
SOX9, SPAG1, SPEF2, SPI1, STAT1, STAT3, STK36, STK4, STN1, STX1A, STX3, SYK, TAFAZZIN, TAP1, TAP2, TCF3, TERC, TERT, TET2, TGFB1, TNFRSF13B, TNFRSF13C, TNFRSF9, TP73, TPP2,
TRAF3, TTC12, UNC119, USP26, WDR1, WFDC2, ZMYND10, ZNF341, ZNF699
